Organism: Homo sapiens
Source: ChEA3 tissue library, brain
Content: genes co-expressed with the factor in samples of this tissue

Co-expressed genes (300):
CA5A, IKZF3, SLC30A2, AMD1P4, PDE6A, RP11-51C14.1, DAAM1, CLEC4C, TMEM236, TRIM73, CASP14, PYHIN1, GGT6, DELEC1, MR1, APELA, PLSCR2, CTCFL, AC007790.4, H4C15, ADGRF1, RP11-749H20.3, SHISAL2A, RP11-307A17.2, CCDC38,
RP11-169L17.3, ACSM2A, GALR1, HTN3, TCF23, FCAR, NDE1P2, TRIM72, KLRD1, SCIN, GCNT3, SLC25A45, SLC5A1, HCAR1, ZC3H12D, OTUD6A, RP11-386I23.1, NLRP12, FCRL2, SH2D3A, TNFRSF9, RP11-286N22.8, CASP10, NCMAP, NIBAN3,
PRRG4, G6PC1, PIGR, C6orf132, RP5-1000K24.2, AC156455.2, CYP1A2, ZNF969P, NXNL2, SPN, TMPRSS4, COX5BP3, C5AR2, RP11-515E23.1, MEIOC, YWHAQP5, TRAPPC2, C2orf81, PTPN7, SPIB, GABPB2, RP11-15G8.1, MYOM3, MDM4, TRA2A,
ARHGAP15, KCP, NANOG, CRX, RP11-484L7.2, CTD-2311M21.2, KCNA7, CTC-281F24.3, HTN1, RP11-58E21.1, SLFN12L, AP1S3, ACSM2B, ZNF383, ANKLE1, SPATA6L, CD300LD, ZNF793, AC093106.6, PGBD4, ZNF716, APOL1, CATSPERB, CYP4F8, POTEC,
TOGARAM2, SLC47A1, SACK1F, FGD2, RNF223, KCNK6, RP11-10O17.1, ZBTB8B, ANKRD10, CNR2, METTL21EP, RNF125, UGT1A1, MCOLN2, MRPS17P1, FANCD2, MARCKSL1P2, ZNF556, RPS4XP15, OR7D2, ZNF774, RP11-74M13.4, SAG, RASGRP4, FAM221A,
FBXO48, POTEH, MOGAT3, PTGIR, RP11-229P13.2, AP006285.1, AP006285.2, CENPL, OLA1P3, BHLHA9, C4BPB, DMBT1L1, CTC-543D15.1, PSD4, AC109486.1, NUGGC, FFAR2, ANKS4B, CELA3B, SIGLEC10, RP1-296G17.3, LILRA2, KLRK1, RP1-76C18.1, COLEC11,
SLC14A2, FANCD2P2, SOCS2, ITK, KCNJ5, LRRC74B, ORC6, OTOA, SFTPB, ZC3H11D, TMSB15A, MYO15A, IYD, IL12RB1, F2RL3, NMNAT1, VNN3P, MRPL42, DYNAP, PARP15, LSM12, SLC30A8, GIPR, KIR3DX1, IRF1,
DAPK2, LY9, PDCD6IPP2, CYP2B7P, ZNF286A, RP11-44F14.1, FAM110D, WDR93, MISFA, CHST12, LINC02898, FAM151B, CLNK, EPHA1, DSG3, TBC1D32, PCDHGA8, RDH13, CEP95, ZNF506, NECTIN4, ACKR2, C16orf54, ZYG11A, AC073065.3,
GPR157, AL365202.1, SLC9A4, RP11-159F24.2, CFAP221, GLB1L3, AC008072.1, BCL10, FFAR4, FAM227A, EPPIN, LEKR1, PINLYP, C1orf56, RDH16, UGT1A7, MTPAP, RP11-153I24.5, CARD6, SLIRP-OT1, MRLN, EFCAB3, SEC14L6, DUOX2, MDS2,
IQCF3, LYL1, GSTO2, CENPK, PAN3, ZNF662, ZNF891, LDHAL6CP, CCDC200, TOR1AIP2, TSLIG3C, ALPK1, PDE11A, KCNE4, NPFFR1, RP11-570L14.1, MCOLN3, CDKL1, RASSF6, ZNF554, CD28, CLLU1, CTD-2206N4.4, ZNF26, CFAP69,
ST8SIA6, USHBP1, MLANA, AP003068.18, REXO1L1P, GDF5-AS1, SKIDA1, HELB, HSH2D, DDX50P1, SFXN2, HMGB1P8, RP11-109N23.5, SLC34A2, C12orf60, SIGLEC11, CCDC122, RPS2P45, ABCC6, EXOSC8, TLCD2, GSDMA, PLIN5, PSPN, TCAF2,
TMPRSS13, SLC15A1, ARL17B, MTND4P30, TMEM213, CEACAM1, CIITA, CCL28, ALG14, ZBTB8A, FABP2, SLC3A1, TMEM52B, ANKRD20A19P, SDR42E1, MEFV, EIF2S3, MORN3, CTD-2521M24.13, GTSF1, GADL1, STRC, PBOV1, PNPLA1, INO80C

Transcription factor: VENTX (VENT homeobox)
